prostatic bud formation
Mus musculus, Gene Ontology annotations

The morphogenetic process in which a region of the fetal urogenital sinus epithelium is specified to become the prostate, resulting in prostate bud outgrowth.

Identifier: GO:0060513
Synonyms: primary prostate bud formation; prostate ductal budding; prostate gland formation
Parent terms: is a morphogenesis of embryonic epithelium; is a animal organ formation; is a morphogenesis of an epithelial bud; is a lateral sprouting from an epithelium; is a prostate gland epithelium morphogenesis
Aspect: biological process
Evidence codes: IGI genetic interaction; IMP mutant phenotype

Genes annotated directly (4):
- Fgf10 (fibroblast growth factor 10): acts upstream of or within, IGI with Ar PMID:12941620
- Gli2 (GLI-Kruppel family member GLI2): acts upstream of or within, IMP (results in formation of prostate gland) PMID:16707121
- Nog (noggin): acts upstream of or within, IMP (results in formation of pelvic urethra of male) PMID:18028901
- Trp63 (transformation related protein 63): acts upstream of or within, IMP (results in formation of prostate gland) PMID:11106548
